HDAC6 (histone deacetylase 6)
Homo sapiens, TransmiR v3, ChIP-seq

Level 1: binding at a predicted promoter (28):
hsa-mir-4686, hsa-mir-5694, hsa-mir-3664, hsa-mir-4429, hsa-mir-10393, hsa-mir-6753, hsa-mir-3648-2, hsa-mir-12117, hsa-mir-6872, hsa-mir-1244-1, hsa-mir-4530, hsa-mir-6810, hsa-mir-5197, hsa-mir-10396a, hsa-mir-3168, hsa-mir-3936, hsa-mir-1910, hsa-mir-6859-4, hsa-mir-5087, hsa-mir-6730, hsa-mir-1258, hsa-mir-663a, hsa-mir-4729, hsa-mir-4505, hsa-mir-12136,
hsa-mir-5093, hsa-mir-6860, hsa-mir-612

Level 2: binding at a promoter supported by high-throughput data (10):
hsa-mir-8057, hsa-mir-186, hsa-mir-4461, hsa-mir-3621, hsa-mir-5089, hsa-mir-3192, hsa-mir-4760, hsa-mir-4506, hsa-mir-4485, hsa-mir-320b-2
